microRNA set: NONHSAG045003
Species: Homo sapiens
Database: miEAA, NPInter precursor

microRNAs (1):
hsa-mir-137
